GO0005520 insulin like growth factor binding
Homo sapiens, miEAA, miRWalk GO mature

microRNAs (55):
hsa-miR-196a-5p, hsa-miR-215-5p, hsa-miR-383-5p, hsa-let-7f-5p, hsa-miR-26a-5p, hsa-miR-7-5p, hsa-miR-29c-3p, hsa-miR-34a-5p, hsa-miR-19a-3p, hsa-miR-92b-3p, hsa-miR-192-5p, hsa-miR-125b-5p, hsa-miR-92a-3p, hsa-miR-449a, hsa-miR-19b-3p, hsa-miR-155-5p, hsa-miR-376a-3p, hsa-miR-100-5p, hsa-miR-148b-3p, hsa-miR-152-3p, hsa-miR-183-5p, hsa-miR-18a-5p, hsa-miR-30a-3p, hsa-miR-223-3p, hsa-miR-138-5p,
hsa-let-7d-5p, hsa-miR-182-5p, hsa-miR-423-3p, hsa-miR-1226-3p, hsa-miR-181b-5p, hsa-miR-657, hsa-miR-16-5p, hsa-miR-26b-5p, hsa-miR-133b, hsa-miR-99a-5p, hsa-miR-455-3p, hsa-miR-1271-5p, hsa-miR-1-3p, hsa-miR-205-5p, hsa-miR-320a-3p, hsa-miR-9-5p, hsa-miR-145-5p, hsa-miR-194-5p, hsa-miR-375-3p, hsa-miR-497-5p, hsa-miR-20b-5p, hsa-miR-335-5p, hsa-miR-484, hsa-let-7e-5p, hsa-miR-30a-5p,
hsa-miR-124-3p, hsa-miR-376c-3p, hsa-miR-128-3p, hsa-miR-122-5p, hsa-miR-139-5p
